# 18024211-Webtable1

Organism: Homo sapiens
Source: Harmonizome dataset GeneSigDB Published Gene Signatures
Set type: PubMedID
Association: gene-PubMedID associations by PubMedID of publication reporting gene signature
Measurement: association by data aggregation

Genes (186):
ACOT13, ACTA2, ACTBP7, ACTN1, ACVR1B, AKAP12, ANKRD28, ANP32B, APOA4, APOC4, ARHGAP29, ARNT2, ARSF, ASL, ASPHD1, ATP1A2, ATP6AP1, ATP6V1B2, B4GALT6, BAD, BANF1, BCKDK, BIK, BIN1, BLTP2,
BRD2, CALD1, CALU, CAPN1, CAPZA2, CAV1, CCDC88C, CCS, CD59, CDC42EP3, CDKN2A, CFL1, CLDN3, CNN3, COL1A2, CPNE1, CSPG4, CSTB, CXCR5, CYBA, CYP27A1, DAP3, DDR2, DDX5, DENND2B,
DLG3, DOHH, DSP, EGFR, EIF4A2, EIF5B, ENSA, EPCAM, ESD, ETS2, EZR, FAM13C, FANCA, FCMR, FEZ1, FIBP, FKBP2, FLNB, FLT1, FOXD1, FTSJ1, GABRA3, GAS1, GGCX, GGT1,
GNB2, GPM6B, GPNMB, GRIK5, GSN, GYPC, HMGN3, HTR2B, ID1, ID4, IFNA10, IFT140, INPP5A, KBTBD11, KIF22, KLF5, KLF9, KRT18, KRT7, KRT8, LAMA5, LAMC2, LCN2, LIMK2, LPP,
LY96, MAD2L1BP, MARCKS, MEST, MINDY2, MISP, MITF, MLANA, NBEAL2, NBR1, NCK2, NRP2, PAN2, PCGF1, PDE5A, PDLIM4, PDXK, PDZRN3, PEG10, PEX19, PHLDB1, PIKFYVE, PITPNM1, PKP2, PKP3,
PLLP, PLOD3, PLP1, PMP22, PODXL, PPP2R1A, PRR5, PSAP, PSMB6, PXDC1, RAB40C, RAB4B, RCAN1, RNF144A, RPS9, SASH1, SCHIP1, SCRN1, SETD2, SGCD, SGCE, SH3GL1, SLC23A2, SLC25A17, SLC25A36,
SLC6A1, SLC6A8, SMARCA1, SNAI2, SNORA11, SNRPF, SPINT2, SSR4, STK25, STXBP1, SYNGR2, TBCA, TCAP, TEX261, TIAL1, TK1, TLE1, TMEM184B, TPST1, TSPAN4, TSPY6P, TSR1, TTR, TUBB, TUBB4A,
WBP4, YBX1, ZC3H7B, ZCCHC24, ZEB2, ZKSCAN1, ZNF185, ZNF337, ZNF516, ZNF629, ZSWIM7

Study: PMID:18024211
Link: http://genesigdb.org/genesigdb/signaturedetail.jsp?signatureId=18024211-Webtable1
